Gene list: regulation of t cell mediated immunity
Species: Homo sapiens
Database: Harmonizome dataset GO Biological Process Annotations 2015
Description: Any process that modulates the frequency, rate, or extent of T cell mediated immunity. (Gene Ontology, GO_0002709)
Link: http://amigo.geneontology.org/amigo/term/GO:0002709
Set type: biological process

Genes (45):
IL23R, RIPK3, TRPM4, P2RX7, FOXP3, TNFSF4, VSIR, WAS, TRAF2, NOD2, HLA-G, FZD5, AZGP1, IFNA2, MALT1, TRAF6, B2M, RSAD2, MAP3K7, XCL1, SASH3, IL1B, STX7, PVR, IL23A,
HSPD1, HLA-E, CLC, ZP3, IL12RB1, NECTIN2, PRKCZ, ZBTB1, IL7R, PTPRC, FADD, HLA-F, LILRB1, MR1, IL12A, PPP3CB, IL20RB, IL12B, IFNB1, HFE
